Transcription factor: ZNF565 (zinc finger protein 565)
Species: Homo sapiens
Database: ChEA3 tissue library, osteoblast
Content: genes co-expressed with the factor in samples of this tissue

Co-expressed genes (300):
KLHL9, TMEM267, CTTNBP2NL, TMX3, TMEM168, KIAA0232, PJA2, FPGT, STAM2, ZMYND11, TM9SF2, PAFAH1B1, GNAQ, PRKACB, GNPAT, KBTBD7, SLC35A5, ZNF287, MMGT1, BMPR2, AGL, IMPACT, WDR41, ANKRD50, HCFC2,
DPY19L3, FBN1, DNAJB14, RAB30, ARFIP1, HEATR5A, RNF19A, DPY19L4, VPS36, KLHL20, UTP14C, SLC37A3, NAP1L3, AKAP11, SGMS2, ESYT2, SGMS1, LPGAT1, RNF139, ZBTB11, FSTL1, DPP8, ELMOD2, CASD1, RALGAPB,
CAMSAP2, ZSCAN21, NCKAP1, ATRN, CDC42BPA, STK17A, GPX8, ARB2A, ATAD1, PABIR1, MAN1A2, ZNF12, ATP11B, ABHD13, NAPEPLD, ATF6, ZFP28, GSK3B, RAB3GAP1, RHOT1, SSPN, SCAF11, ZNF134, RDX, TMED10,
HECTD2, KDM1B, COG3, MFAP3, PTAR1, ZNF449, FHIP2A, EXOC8, ZMYM5, RNF170, VCAN, SOS2, CD58, ZDHHC21, ROCK1, CLCC1, MAPK1, COG5, DCAF10, KIFAP3, MINDY2, PARVA, KMT5B, LATS1, PRSS23,
TMEM47, ZNF582, ODR4, TMEM167A, TRAPPC11, EDEM3, WASL, WDR47, PHF20, CTD-2623N2.3, ZNF322, PSAT1, CLDN18, MTMR9, SCYL2, PPM1A, ZNF25, AZIN1, MAN2A1, PIGK, ZNF112, RP11-835E18.4, MAP9, MANEA, EXTL2,
PHF20L1, HGSNAT, NEMF, SLC66A3, VPS4B, FEM1B, OR2C3, ATP6AP2, TBCEL, KIAA1217, TSTD2, TNKS2, PHKB, RC3H2, SLC9D1, RAB6A, GABPA, FKTN, MAP4K5, UBTD2, FBXL3, MTDH, RIMOC1, REEP3, CCDC126,
PNPLA8, SEL1L, ROCK2, UBR3, ZBTB14, TMEM181, SLC9A6, SHOC2, TOR1B, CCDC39, ARSB, ZNF84, USP47, FAM8A1, ZFP69, MMAA, HOOK3, XPOT, PIGN, DNAH10OS, ZNF260, SLC30A4, VKORC1L1, RNF146, LANCL1,
ZNF140, CGGBP1, SLC35B3, SEC24B, ITFG1, TMEM167B, MORC3, MARCHF7, HYCC2, TRPA1, SLC30A5, AMMECR1L, ZNF615, TMEM87A, MSRB3, ARL6IP5, PREPL, KLHL28, OCLM, BAG5, CCNT2, RBAK, ZNF569, TM9SF3, SEPTIN11,
PIK3CA, TBC1D19, ZNF491, PPP2R5E, FBXL17, SMIM14, ZNF34, ZMPSTE24, CPQ, MINDY3, MICU3, FBXO11, SGPP1, AC069282.6, RP11-113D6.10, BRD10, IFNAR1, ARMC8, WIPF1, EXOC5, RNF11, ZNF420, PPP3CB, CLIP1, VCPKMT,
TRMT13, PCDHB14, ANKRD13C, PDZD8, SOS1, TMEM117, CUL5, LEMD3, PLEKHA1, TRIM13, BTBD7, ZNF136, ZHX1, TMF1, KRAS, B3GALNT1, CLCN3, RP11-295P9.13, SDC2, NAALADL2, AP5M1, ASNS, GORAB, ZNF181, KIDINS220,
DAAM1, RELCH, ADSS2, RBM41, GMCL1, ZNF354C, OXR1, ZNF816, SIKE1, FBXO3, NECTIN3, ALDH1L2, PLEKHA8, VN1R83P, CMTR2, GPATCH2L, TGFBR1, CCPG1, MTPN, CPEB2, EFR3A, MBTPS2, PTPN21, WWP1, DSTNP1,
FZD7, DICER1, ZNF329, FAT1, SLC35A1, SIPA1L1, POLI, CEP290, DESI2, SPOPL, MYNN, SERINC1, RAB3GAP2, PIBF1, ARHGEF10, CAPN7, CALD1, AFF4, RNF103, ZFP37, ZNF45, LMF1, ZNF24, CCN2, PCDHB15
